Organism: Schizosaccharomyces pombe
Source: Gene Ontology annotations
Aspect: biological process
Evidence codes: IMP mutant phenotype

Genes annotated directly (2):
- hhp1 (serine/threonine protein kinase (CK1 family) Hhp1): involved in, IMP PMID:25579976; IMP PMID:25993311
- hhp2 (serine/threonine protein kinase (CK1 family) Hhp2): involved in, IMP PMID:25579976; IMP PMID:25993311

Further genes annotated to more specific terms (1):
cdc2

GO term: regulation of linear element assembly
Any process that modulates the rate, frequency or extent of linear element assembly. Linear element assembly is the cell cycle process in which a proteinaceous scaffold, related to the synaptonemal complex, is assembled in association with S. pombe chromosomes during meiotic prophase.
Identifier: GO:0090006
Parent terms: is a regulation of cellular component biogenesis; is a regulation of cellular component organization; is a regulation of homologous chromosome segregation
Regulates: regulates linear element assembly
Child terms with annotated genes: regulation of linear element maturation (1)
